Organism: Macaca mulatta
Source: Gene Ontology annotations
Aspect: biological process
Evidence codes: IEA electronic annotation; ISS sequence or structural similarity

Genes annotated directly (5):
- OPRM1 (opioid receptor mu 1): involved in, ISS
- ZC3H12A (zinc finger CCCH-type containing 12A): involved in, IEA
- ROCK2 (Rho associated coiled-coil containing protein kinase 2): involved in, IEA
- PTGIS (prostaglandin I2 synthase): involved in, IEA; ISS
- ATP2B4 (ATPase plasma membrane Ca2+ transporting 4): involved in, IEA

GO term: negative regulation of nitric oxide biosynthetic process
Any process that stops, prevents, or reduces the frequency, rate or extent of the chemical reactions and pathways resulting in the formation of nitric oxide.
Identifier: GO:0045019
Synonyms: down regulation of nitric oxide biosynthetic process; down-regulation of nitric oxide biosynthetic process; downregulation of nitric oxide biosynthetic process; negative regulation of nitric oxide anabolism; negative regulation of nitric oxide biosynthesis; negative regulation of nitric oxide formation
Parent terms: is a negative regulation of biosynthetic process; is a regulation of nitric oxide biosynthetic process
Regulates: negatively regulates nitric oxide biosynthetic process
